Organism: Caenorhabditis elegans
Source: TFLink, small- and large-scale evidence

Targets (867):
pabp-2, ragc-1, exos-2, rpl-34, suco-1, sql-1, chaf-2, ints-1, ndx-6, ehbp-1, nhr-47, hmg-4, abi-1, btf-1, mekk-3, let-630, chst-1, pde-12, ivns-1, bag-1, rpn-13, srh-16, chmp-7, mec-6, prmt-1,
rpl-21, kbp-4, nhr-142, dlst-1, coa-3, xrn-2, tmem-107, gsr-1, spe-48, cox-5A, lin-61, fli-1, bre-4, col-2, cept-2, puf-6, scc-3, mrpl-40, twk-10, panl-3, puf-7, trap-3, mre-11, rme-2, maa-1,
rpl-11.2, acin-1, mrps-24, spdl-1, gly-7, syp-4, rsr-1, hach-1, math-33, taf-11.3, fld-1, coh-3, fcd-2, mrpl-34, com-1, smr-1, toc-1, rnf-1, syp-6, mef-2, attf-2, lin-23, kvs-3, pbs-1, ccnk-1,
urm-1, tbb-1, mrps-17, srh-269, csn-1, mex-1, pcn-1, pfd-4, rpl-3, hut-1, rpb-11, rbm-3.1, lmtr-3, his-3, bmk-1, rocf-1, serp-1.1, ekl-4, rpl-14, nxf-1, hex-3, acdh-11, eea-1, pas-4, wapl-1,
erfa-3, snr-1, eif-3.C, cdc-6, eif-3.I, icd-1, inf-1, fbxb-85, rps-15A, nap-1, rbd-1, rbc-2, nmat-2, eef-1G, mag-1, his-2, ppm-1.A, mrpl-20, wrb-1, mrps-16, gst-27, pgl-3, ify-1, pas-3, imb-1,
mrt-2, let-858, knl-1, hst-2, hgap-2, vha-9, rps-20, ift-43, ska-3, lid-1, hmg-6, pqn-70, romo-1, dcaf-1, npp-2, dld-1, pak-2, ccar-1, adr-1, suf-1, atx-2, fau-1, par-3, cup-14, vig-1,
psf-1, ari-1.4, tag-267, pash-1, cox-6A, tin-9.2, hsp-1, snt-2, atg-3, rpt-2, agt-2, rps-27, mek-5, mdt-1.2, aakb-2, puf-3, rbm-39, nsf-1, tbc-14, srpa-72, pdhk-2, mig-22, cap-2, mrps-18B, exos-8,
cdc-73, disl-2, Y74C10AM.1, wee-1.3, rme-1, rab-11.1, rps-13, rod-1, cnk-1, alg-5, cct-1, rbg-2, mex-6, lea-1, attf-3, ire-1, clsp-1, rpl-17, mex-5, rpl-13, ssup-72, cyn-3, farl-11, mdf-2, tin-9.1,
ced-5, ced-9, timm-17B.1, glit-1, cyn-10, sas-7, rpl-28, rab-18, htz-1, kel-3, rpl-32, jmjd-1.2, mrps-7, eif-3.D, cogc-2, dad-1, apb-1, snr-2, asd-1, aars-2, abcf-2, rbbp-5, rnf-121, clec-104, txdc-9,
hat-1, eel-1, ima-1, ddx-15, sup-35, rps-15, sec-5, acdh-13, gtsf-1, rnp-6, tag-342, his-1, lpd-9, zipt-11, rps-12, ash-2, vps-51, dhhc-7, snpc-3.4, ech-5, fem-2, ubr-4, mdt-22, zip-2, prp-19,
sqd-1, rpl-12, rps-10, rde-8, npp-8, cup-5, skpt-1, FKBP-2, wip-1, cdkr-3, rib-2, snb-1, vps-32.1, tag-124, dnj-29, puf-9, slrp-1, crh-1, set-26, dpm-3, imb-3, aat-3, mrpl-47, spe-9, dhs-8,
arv-1, ttc-7, ama-1, utp-20, icd-2, rcor-1, lr, tufm-2, rpl-35A, fkb-7, uaf-2, hpr-9, trm-2A, fust-1, tim-1, pcaf-1, SRP54, mzt-1, gna-1, rheb-1, atp-2, sop-3, haf-6, dnj-13, exos-4.1,
kin-14, hsp-3, mes-2, klp-19, dot-1.1, vab-10, nstp-10, pola-1, fbp-1, dnj-9, hcp-3, supr-1, sop-2, ska-1, taf-10, rict-1, algn-6, gmn-1, ndk-1, rpn-11, pck-2, cct-7, hda-6, algn-10, unc-85,
praf-3, mrpl-12, sec-24.1, gcy-33, ife-2, aka-1, dyn-1, smn-1, glh-2, dscc-1, cdk-5, ppm-1.G, wdr-5.3, spcs-2, ears-2, npp-20, din-1, pld-1, cyc-2.1, mics-1, pfd-1, mrpl-36, algn-14, erh-1, akap-17A,
phf-14, rpl-15, rpt-6, aipl-1, zwl-1, gln-6, acs-19, abcf-3, arle-14, rab-5, npp-1, epg-8, algn-13, gfm-1, hyls-1, mrpl-49, aly-3, rpl-10L, srh-2, ani-1, copd-1, mcm-4, mppb-1, madf-8, tcab-1,
col-38, prp-8, rsp-3, pid-5, ctf-4, eas-1, sgo-1, abtm-1, rpl-7, lin-7, rps-29, ntl-2.1, hsp-90, ztf-7, metl-1, polh-1, snpc-4, pig-1, rab-7, rbm-7, agl-1, rpb-7, sri-5, mrps-35, smu-2,
egg-5, afmd-2, rsp-7, pqn-41, arp-1, snu-66, egg-3, efl-1, cacn-1, csb-1, cel-1, tag-115, hrpu-1, tasp-1, fbxa-90, rpt-4, syf-2, kbp-5, spat-2, wve-1, pfd-3, eef-1A.1, smgl-2, crn-1, pus-1,
ehs-1, hsr-9, col-71, pygl-1, mog-4, rps-23, rpn-6.1, snu-23, set-16, rnp-2, snx-13, mrpl-39, oef-1, hpo-9, duo-3, rae-1, plrg-1, swsn-3, pgk-1, rpl-18A, har-1, hcp-6, larp-1, npp-6, daf-41,
mut-15, sec-12, metl-2, col-72, exos-3, phb-1, aps-3, far-4, mafr-1, nrde-2, wwp-1, vps-45, cdk-9, abcf-1, ccdc-47, tag-280, nra-2, aco-2, fbxc-23, lin-35, sec-61.B, pir-1, rom-5, ile-1, pole-1,
nurf-1, rpl-6, rom-4, prcc-1, cox-6B, cdd-2, set-2, mrpl-28, gly-13, rps-28, tmem-131, aqp-9, tipn-1, scyl-1, abce-1, rps-3, hpo-18, copz-1, vha-18, trpp-10, gly-9, xrep-4, ucr-1, rpa-2, ran-5,
gly-5, ltd-1, hcp-4, gut-2, vha-8, cct-8, atm-1, rpac-19, lin-53, mrps-31, snpc-1.1, pqn-20, rpn-9, trap-4, cav-2, rpl-18, vps-37, snr-7, hmg-11, eef-1B.2, ints-11, rpn-5, rpl-7A, snx-3, spc-1,
dnj-14, nmad-1, gst-43, scc-2, nola-3, rps-17, cee-1, atad-3, rfc-1, sup-46, eef-2, mel-46, cyc-1, pptr-2, vps-60, bmy-1, elb-1, dnj-19, cpg-1, rpl-38, pqn-71, set-21, rps-24, zipt-9, gsp-2,
mesp-1, mdt-6, dbt-1, hel-1, app-1, pmp-3, fbxa-215, npp-3, dagl-2, dvc-1, rpl-23, cdk-7, pos-1, mrpl-15, rpl-37A, mtcu-2, hpo-29, nduf-9, hxk-2, cpf-2, cdc-14, pes-9, lsy-13, lst-6, chin-1,
pdhb-1, smg-2, pfd-5, tbg-1, pde-6, enu-3.3, cyn-4, xnd-1, ubxn-1, slc-30A9, lin-46, cpt-2, rad-23, dyf-3, icp-1, mrpl-1, chs-1, wht-3, ruvb-2, ccf-1, pkg-2, rbm-5, swp-1, sre-23, ufd-3,
rad-54.L, drr-2, tag-266, tag-281, sec-61.G, smc-6, tag-340, pph-4.1, xpo-3, rsp-6, hsp-110, mev-1, nasp-2, cul-4, tub-2, czw-1, rps-26, pcmd-1, serp-1.2, arf-6, hira-1, trr-1, lin-54, tftc-1, atp-5,
ssb-1, dnj-28, mei-2, reps-1, cwc-15, rpi-2, clpp-1, syp-5, ints-9, rps-19, arx-2, hda-11, smcr-8, usp-39, gmps-1, ubc-7, fkh-7, usp-5, ttll-4, cox-5B, elo-1, rpl-39, pcca-1, dif-1, maph-1.3,
mcm-7, nhr-48, vps-25, figl-1, gpr-1, cbp-1, nrde-4, anmt-1, nhr-255, sec-15, npp-16, bir-1, rpl-22, rga-3, tba-2, dnsn-1, dli-1, enu-3.1, unc-59, mig-5, ife-3, fkb-2, flap-1, copa-1, spas-1,
mrpl-23, rbg-3, ntl-11, ubc-12, rpl-31, cec-5, mrpl-18, mrps-21, hinf-1, rack-1, mcm-2, timm-23, mdt-19, lron-10, eif-3.B, rpn-12, ubc-6, egg-4, exoc-7, rpt-3, sms-3, coh-4, hlh-30, par-2, hpr-17,
sas-4, gex-3, epg-4, spg-7, ints-5, ddp-1, spd-5, csc-1, emb-1, wrt-3, dnj-11, pen-2, nuo-1, klp-16, gtf-2E2, sucl-1, knl-3, nfyc-1, ddb-1, his-24, fkb-6, rbm-25, iff-2, rrsr-1, tag-72,
ant-1.1, bath-42, pfs-2, rpsa-1, egl-30, sws-1, ppk-3, mif-1, exo-1, ubc-9, nep-26, smc-4, ubh-4, rpl-4, smo-1, ints-4, tent-5, cest-5.1, scc-1, cgh-1, ufbp-1, nsun-5, exos-9, pid-3, prmt-5,
ndc-80, eef-1B.1, madf-6, snpc-3.1, rpl-10a, hsp-60, rde-10, tmed-10, ppgn-1, itsn-1, ostd-1, atp-1, rpl-24, madf-11, lin-9, snr-4, tbc-9, ppm-1.H, srpa-68, polk-1, cdc-48.1, aakg-5, baf-1, ugt-12, yars-2,
ahsa-1, sftb-1, tre-1, athp-1, rps-27A, mpdu-1, cpg-2, fars-1, manf-1, kle-2, sco-1, dna-2, smu-1, mrpl-35, thoc-5, sna-2, sec-3, rpl-35, ech-2, vps-4, pole-4, bub-1, ajm-1, patr-1, rbm-3.2,
mtss-1, cey-2, rpl-5, phb-2, cls-2, ego-2, nhl-2, mog-3, ztf-17, rpb-3, mys-1, pinn-1, mix-1, lst-5, npp-14, pbs-7, cct-5, ins-39, mib-1, egas-1, mei-1, cpsf-1, rps-8, eif-3.J, nlp-4,
hrpu-2, sly-1, gcn-1, brc-1, ttc-4, aps-1, rpn-3, tag-30, klp-18, ent-6, mrg-1, mcrs-1, emc-6, rec-8, tufm-1, nfx-1, gpap-1, rnh-2, fipr-17, top-2, try-5, lpd-6, npp-19, nol-10, hcp-1,
jmjd-4, spk-1, smc-3, spat-1, uba-2, tpp-2, air-2, zfp-3, fib-1, cisd-3.2, apg-1, oma-1, cyb-2.2, cts-1, lig-4, rpl-36A, uev-1

Transcription factor: unc-130 (Forkhead box protein unc-130)
